Organism: Homo sapiens
Source: Enrichr library DepMap CRISPR GeneDependency CellLines 2023
Set type: genes whose CRISPR knockout reduces the fitness of a cancer cell line
Resource: https://depmap.org/

Genes (576):
RHOA, PIN4, BOLA3, PLEKHG6, ADAM11, QRICH1, COQ7, FOXO3B, LAMTOR4, MED7, UBIAD1, IBA57, CNTNAP1, ITGAV, LHX1, TCF25, POLE3, NUTM2A, CCDC144A, TRIM61, BCS1L, KMT2D, NDUFA13, RCOR1, SCG5,
EED, GCSH, DMRTC2, TUBB4A, RNASEH2C, NDUFB4, IMPDH2, CMC1, ZSWIM7, DNAJC21, TOR2A, PLEKHM1, SSBP3, MRPL20, SLC25A19, COA6, TWNK, CENPX, EFHD2, SAMD4B, TUBB2B, YPEL3, METTL1, STK40, TAF5L,
CAPN11, C17orf58, TYRO3, SRRM2, ABHD17A, B3GNT4, MTG1, NDUFS2, DET1, EFR3A, GFOD2, RFK, VPS16, MRPL54, UQCRB, GPC2, DHODH, SLX9, FRG2C, CWC25, GLRX5, FPGS, CDC25A, FAAP20, DMKN,
PNKP, UBE2K, MEAK7, PPP6C, GJA3, CELF5, TUBD1, SMIM1, RSPH6A, C16orf86, LARS2, MARCHF5, TRAPPC6A, ZNF143, WASHC2C, NAA30, HARS2, TMEM230, MAPKAP1, TSLIG3B, MRPL40, CAD, CLPX, PAQR6, SLC6A8,
MRPL51, MRPS6, PDHB, HIGD2A, COA5, USF1, ZC3H3, SLMAP, CTDNEP1, CUL2, SMARCA4, TIPARP, UBE2J2, ZMIZ1, WIZ, QPCTL, RAB5C, CENPP, VPS9D1, CHTF18, ATP5PF, NAMPT, TPM2, BCAP31, ATF7,
BCL2L2, ELOF1, PSMG1, UQCC3, PSME3, ATP2B4, COX11, COX4I1, RER1, HSBP1, TRA2A, CTXN1, CRABP2, AARS2, MBNL1, DDX31, EDC4, DCPS, PSG2, MDM4, SP1, PPM1G, GZMH, CIP2A, GOLGA8M,
NONO, LIG1, ADSS2, RNF123, OTUB1, TSC22D2, TFAP4, RBM34, GPAT2, FOXO3, CACYBP, LIAS, HECTD1, ARHGEF5, COX18, NSMCE4A, DNLZ, GFM1, MDM2, SDHB, TTC19, RANBP1, HNRNPA0, MAPK14, HTR6,
PDCD5, ADCY3, KNTC1, EHMT2, SEC62, AOC3, BET1, KRTCAP2, CA5A, SUZ12, SCAF11, ANKRD49, FANCM, UBE2A, ATIC, CRYGD, DNAJB1, COCH, SPIC, BTG1, HEMK2, GNL1, FANCE, ANKRD11, WARS2,
ACSF2, MRPL9, NDUFA3, SLC3A2, HAPLN2, VPS54, TUBE1, WAC, SNAP29, SLC35D1, PARD6B, NDUFAF6, SLC31A1, DBNDD1, KIDINS220, CEP43, NMNAT1, MAP1LC3B2, RIC8A, XPR1, TEKT2, ACTN1, CEP135, NOA1, ZBTB7B,
MRPS2, INTS15, ASB16, VCPIP1, IPPK, FAM50A, NDUFA2, KMT5B, ZYX, SH3GL1, FAAP100, ITPK1, ASCC3, ATRN, RPUSD3, HAPSTR1, TSFM, SDHAF2, GCN1, NIF3L1, RNF11, B3GAT3, ZNHIT1, TMEM127, RND1,
SLX4, SIGLEC11, FBXW9, ATP5ME, PIGS, BRI3BP, DDA1, LLPH, POLG2, FANCI, FANCL, BLTP2, COIL, TEDC1, INTS13, CACNA1G, KRTAP10-9, ZNF24, PIK3R2, COXFA4, SIVA1, ACR, RAB40C, HSD17B10, STARD7,
PAK2, MRPL50, MRPL18, BNIP3, MRPS17, ATP13A1, RABL2A, MGRN1, ZFR, CCDC106, EPOP, TIPRL, SLC35B2, FGFR1, PALB2, C19orf44, H2AC21, ZC3H10, ESRRA, MRPL58, LRRC37A3, MTHFD1, CCS, MYBL2, KPNA6,
RPS27L, HNRNPR, FARS2, BRAP, MRPL23, RAD51B, MRPS31, FBLIM1, NPB, MEN1, WDR48, SLC16A1, PTCD1, COP1, H3-3B, NDUFS1, ENAH, FOSL2, THOC6, HUS1, VTI1B, ENDOG, MRPL48, POLQ, SOCS5,
C12orf56, CCM2, DNTTIP1, BICDL2, NME2, G6PD, ATP5MG, WDR44, COPS9, GOLGA6L6, HSF1, SLF2, RSAD1, MICOS10, SRD5A3, ZMYM4, CHCHD5, DHRS12, ANKRD52, CACNB3, HNRNPA1L2, LDB1, ADAT2, SELENOP, RRAGC,
MRPS28, CHKA, ZFP36L1, NDUFV1, PTK2, FAM219A, TM2D2, JUND, DROSHA, GLI1, MTRF1L, DSCC1, DPPA5, OR7G2, PLAC9, ATAD5, STARD3, SCARF2, CIT, RMI2, MRPS7, OR6C6, CYC1, NSUN5, RAB7A,
PTBP1, S1PR3, KAT2A, MRPL47, SHOC2, EMC1, MAP2K3, ZNF468, MIDEAS, TMSB10, SH3BP5L, EARS2, HSPA14, VMA21, KRTAP5-1, METTL17, XRCC4, NDUFB11, NDUFV2, RFWD3, RICTOR, PXN, IMMT, GNA13, MIB1,
STN1, UBAP2L, ZNF217, LSM12, TADA1, FLII, TKT, MRPL12, VPS4A, KIAA1143, TEN1, SREK1, POGZ, PSPC1, OR4N2, AHCYL1, TAF1D, POT1, FAAP24, PMVK, BMF, SPCS1, AASDHPPT, CNOT2, C2CD4D,
RBFA, FGFR1OP2, TMEM82, UBE2H, LENG8, NFKBIE, SLC25A28, IRF2BP2, NDUFAF3, ZBTB7A, KCNK7, VCL, TSLIG2, TEF, FANCA, UCN, NCOA4, BRD2, APOC1, DAZAP1, TLCD1, BCAN, CHAMP1, TXNRD1, MAST2,
APLP1, RPIA, NR2C2AP, SOX9, UBR5, YPEL1, DPH1, ANKRD17, MZF1, IDH3A, CEPT1, RPP25L, TRMT61A, ASNS, XRCC1, UQCRQ, MED19, COX6B1, MEF2D, BRMS1, TMX2, H2AC7, RANBP3, USE1, MRPL14,
RBSN, CEND1, ACHE, XTBD1, SDHA, PCNP, BIRC2, MRPL28, SMYD5, SACK1E, RMND5A, PRDX1, CYB5B, OR7G1, RNF40, ZRANB2, ANXA8L1, COA7, CEP131, CPAMD8, SLC7A5, ITGB5, FANCC, MRPS18B, MPLKIP,
COX6C, TIMMDC1, MPRIP, ALKBH7, CDS2, TMEM80, UBB, EMC4, SEPHS1, STRIP1, FBXO11, NDUFA6, MRPL16, COMMD5, ZW10, MICOS13, RRAGA, USF2, UQCR10, PPCDC, SYNCRIP, AKIRIN1, DDN, TRIM28, FA2H,
AIFM1, FDX1, VPS36, NACA2, KLF16, MUS81, NDUFA9, CARF, EIF4ENIF1, RSPH9, PPM1D, PROCA1, VPS45, MRPL13, MRPS25, CCDC137, PDE6G, ZMYM3, OCLN, NXT1, RNASEH2A, RNF168, CS, CPNE7, LAMTOR1,
EEFSEC, MDH2, SMPD3, PYURF, FANCF, NPEPPS, LENG1, OR6B3, PIGO, C9orf78, DNAJA1, DPY19L2, NPHS1, LIG3, UMPS, COX15, RETREG3, EZH2, PTMS, STAG1, GON4L, SLC39A10, SEPHS2, DOLK, TRMT10C,
CHCHD10

Set: G-402
